# GOCC_CIS_GOLGI_NETWORK_MEMBRANE

Organism: Homo sapiens
Source: MSigDB 2026.2.Hs, GO cellular component

cis-Golgi network membrane

Members (14):
- GPR108 (G protein-coupled receptor 108)
- TRAPPC3L (trafficking protein particle complex subunit 3L)
- HLA-G (major histocompatibility complex, class I, G)
- VPS13B (vacuolar protein sorting 13 homolog B)
- TRAPPC3 (trafficking protein particle complex subunit 3)
- RNF183 (ring finger protein 183)
- BOK (BCL2 family apoptosis regulator BOK)
- TMEM165 (transmembrane protein 165)
- ATP2C1 (ATPase secretory pathway Ca2+ transporting 1)
- PLEKHA8 (pleckstrin homology domain containing A8)
- RAB30 (RAB30, member RAS oncogene family)
- PMEL (premelanosome protein)
- RAB43 (RAB43, member RAS oncogene family)
- RAB18 (RAB18, member RAS oncogene family)

Exact source: GO:0033106
